DUSP15 (Homo sapiens): relations recorded in MSigDB transcription factor motif sets

DUSP15 has its expression controlled by GTF3A; LEF1; SP1.